# organ of Corti

Organism: Mus musculus
Source: Alliance of Genome Resources curated wild-type expression
Aspect: anatomical structure

Genes expressed here (207):
- Prkcz: (TS27, immunohistochemistry) PMID:28346477
- Slc7a5 (solute carrier family 7 (cationic amino acid transporter, y+ system), member 5): (TS27, immunohistochemistry) PMID:21878515; (TS27, RNA in situ) PMID:21878515
- Gata3 (GATA binding protein 3): (TS26, immunohistochemistry) PMID:10447238; (TS28, immunohistochemistry) PMID:10447238; 2 more
- Fgf8 (fibroblast growth factor 8): (TS24, RNA in situ) PMID:19540218
- Npnt: (TS24, RNA in situ) PMID:11546798
- Mir6715: (TS27, RNA in situ) PMID:24942165
- Panx1: (TS28, immunohistochemistry) PMID:18695503
- Sox2: (TS28, immunohistochemistry) PMID:41026541; (TS28, immunohistochemistry) PMID:37663645; 18 more
- Ush1g: (TS27, RNA in situ) PMID:12588793
- Nectin1: (TS27, RNA in situ) PMID:21798896; (TS27, immunohistochemistry) PMID:21798896; 1 more
- Cdkn1c: (TS27, immunohistochemistry) PMID:19854167
- Dlg1: (TS27, immunohistochemistry) PMID:23349879
- Kirrel3: (TS27, RNA in situ) PMID:18022324
- Mettl13 (methyltransferase 13, eEF1A lysine and N-terminal methyltransferase): (TS28, immunohistochemistry) PMID:29408807
- Ror1: (TS27, immunohistochemistry) PMID:27162350; (TS25, immunohistochemistry) PMID:27162350
- Six1: (TS24, knock-in reporter) PMID:22340499; (TS25, immunohistochemistry) PMID:31956913
- Septin4: (TS28, immunohistochemistry) PMID:22575789; (TS27, immunohistochemistry) PMID:22575789
- Diaph2: (TS28, RT-PCR) PMID:36689403; (TS28, immunohistochemistry) PMID:36689403
- Dll1: (TS24, knock-in reporter) PMID:10473135; (TS25, knock-in reporter) PMID:10473135; 1 more
- Adgrv1: (TS28, immunohistochemistry) PMID:17567809; (TS27, immunohistochemistry) PMID:17567809; 1 more
- Ptprq: (TS28, immunohistochemistry) PMID:17567809
- Mir429: (TS27, RNA in situ) PMID:28941704
- Lrig2: (TS28, knock-in reporter) PMID:24086156
- Mir96: (TS25, RNA in situ) PMID:19602392; (TS27, RNA in situ) PMID:28941704; 2 more
- Homer3: (TS27, immunohistochemistry) PMID:32070057; (TS27, RNA in situ) PMID:32070057
- Septin7: (TS28, immunohistochemistry) PMID:22575789; (TS27, immunohistochemistry) PMID:22575789
- Bax: (TS28, RNA in situ) PMID:8836552; (TS27, RNA in situ) PMID:8836552
- Cdh23: (TS27, immunohistochemistry) PMID:17567809; (TS28, immunohistochemistry) PMID:24920589; 1 more
- Ccnd1: (TS28, immunohistochemistry) PMID:19854167; (TS24, immunohistochemistry) PMID:19854167
- Rpgrip1l: (TS26, immunohistochemistry) PMID:22927466
- Mir376b: (TS27, RNA in situ) PMID:23136997
- Sstr2: (TS28, immunohistochemistry) PMID:22986312; (TS28, western) PMID:22986312; 7 more
- Cdkn1b: (TS25, immunohistochemistry) PMID:19748502; (TS25, immunohistochemistry) PMID:11973280; 2 more
- Itga3: (TS28, immunohistochemistry) PMID:11891657
- Nefh (neurofilament, heavy polypeptide): (TS25, immunohistochemistry) PMID:27162350; (TS27, immunohistochemistry) PMID:27162350; 3 more
- Tjp1: (TS27, immunohistochemistry) PMID:17666436; (TS27, immunohistochemistry) PMID:21798896; 2 more
- Ccdc50: (TS28, immunohistochemistry) PMID:17503326; (TS27, immunohistochemistry) PMID:17503326
- Nrcam: (TS24, immunohistochemistry) PMID:29536590; (TS27, immunohistochemistry) PMID:29536590; 2 more
- Notch1: (TS27, immunohistochemistry) PMID:19373512
- Akt1: (TS28, western) PMID:22986312
- Slc26a5: (TS28, immunohistochemistry) PMID:29706463; (TS28, immunohistochemistry) PMID:18796539; 2 more
- Cib2: (TS27, knock-in reporter) PMID:28663585; (TS28, knock-in reporter) PMID:28663585
- Adcy5: (TS27, immunohistochemistry) PMID:17567809; (TS28, immunohistochemistry) PMID:17567809
- Mycn: (TS26, RNA in situ) PMID:8150745; (TS27, RNA in situ) PMID:21448975; 1 more
- Plxna3: (TS24, RNA in situ) PMID:11241833
- Cldn9: (TS28, immunohistochemistry) PMID:34265170
- Nefm: (TS26, immunohistochemistry) PMID:11891657; (TS27, immunohistochemistry) PMID:35727972
- Gjb3: (TS28, RNA in situ) PMID:14516671
- Bmp4: (TS27, RNA in situ) PMID:9547240; (TS28, RNA in situ) PMID:10449762; 2 more
- Whrn (whirlin): (TS28, immunohistochemistry) PMID:17567809
- Nectin3: (TS27, RNA in situ) PMID:21798896; (TS24, immunohistochemistry) PMID:21798896; 1 more
- Sptb: (TS28, RT-PCR) PMID:18796539
- Adcy9: (TS28, RT-PCR) PMID:17567809
- Barhl1: (TS24, knock-in reporter) PMID:12091321; (TS27, RNA in situ) PMID:12091321; 3 more
- Cdh2: (TS26, immunohistochemistry) PMID:36494345
- Plxna1 (plexin A1): (TS24, immunohistochemistry) PMID:11241833; (TS24, RNA in situ) PMID:11241833
- Smpx: (TS28, RNA in situ) PMID:23233153
- Clrn1: (TS26, immunohistochemistry) PMID:19539019; (TS27, immunohistochemistry) PMID:19539019; 2 more
- Gjb2: (TS25, immunohistochemistry) PMID:10751667; (TS27, immunohistochemistry) PMID:10751667
- Arhgap12: (TS27, immunohistochemistry) PMID:24942165
- Gpsm2: (TS28, immunohistochemistry) PMID:20602914; (TS27, immunohistochemistry) PMID:28346477; 1 more
- Sstr4: (TS28, western) PMID:25149275; (TS28, immunohistochemistry) PMID:25149275; 2 more
- Atoh1: (TS25, RNA in situ) PMID:12441305; (TS27, RNA in situ) PMID:12091321; 3 more
- Prph: (TS28, immunohistochemistry) PMID:27162350
- Hes5: (TS27, RNA in situ) PMID:19373512; (TS25, RNA in situ) PMID:19373512; 1 more
- Sorcs2: (TS27, immunohistochemistry) PMID:28346477
- Minar2: (TS27, knock-in reporter) PMID:35727972
- Sptbn1: (TS28, RT-PCR) PMID:18796539; (TS26, immunohistochemistry) PMID:18796539; 1 more
- Slc7a14 (solute carrier family 7 (cationic amino acid transporter, y+ system), member 14): (TS27, RNA in situ) PMID:35394837; (TS27, immunohistochemistry) PMID:35394837; 2 more
- Sstr1: (TS28, RT-PCR) PMID:22986312; (TS25, immunohistochemistry) PMID:22986312; 7 more
- Otog: (TS24, knock-in reporter) PMID:11506947; (TS28, knock-in reporter) PMID:11506947; 1 more
- Trpc3: (TS27, immunohistochemistry) PMID:20229053; (TS24, immunohistochemistry) PMID:20229053; 2 more
- Otof: (TS28, RNA in situ) PMID:24460873; (TS27, RNA in situ) PMID:24460873; 1 more
- Prox1: (TS27, RNA in situ) PMID:18652815; (TS27, immunohistochemistry) PMID:18291358; 7 more
- Chd7 (chromodomain helicase DNA binding protein 7): (TS24, RNA in situ) PMID:16207732
- Fgf10: (TS27, RNA in situ) PMID:12761848
- Cyp26b1: (TS26, RNA in situ) PMID:15161092
- Tmem67: (TS27, immunohistochemistry) PMID:26035863
- Ccn2: (TS27, RNA in situ) PMID:12712324
- Cwc27 (CWC27 spliceosome-associated protein): (TS27, immunohistochemistry) PMID:40774603; (TS26, immunohistochemistry) PMID:40774603
- Lhfpl5: (TS27, immunohistochemistry) PMID:15905332; (TS25, immunohistochemistry) PMID:15905332
- Ncoa1: (TS27, immunohistochemistry) PMID:40577120
- Calb2: (TS27, immunohistochemistry) PMID:19373512; (TS28, immunohistochemistry) PMID:36494345
- Ano10: (TS26, RNA in situ) PMID:19059364
- Dvl2: (TS25, immunohistochemistry) PMID:21752934
- Pitpnm1: (TS28, immunohistochemistry) PMID:23820044
- Ca2: (TS28, RNA in situ) PMID:23233153
- Kcnq4: (TS27, RT-PCR) PMID:16207888; (TS28, RT-PCR) PMID:16207888; 3 more
- Gria2: (TS28, immunohistochemistry) PMID:27162350; (TS28, immunohistochemistry) PMID:33015071
- Igdcc3: (TS28, knock-in reporter) PMID:11486040
- Fzd3: (TS25, immunohistochemistry) PMID:21752934; (TS27, immunohistochemistry) PMID:16495441; 1 more
- Homer1: (TS27, RNA in situ) PMID:32070057; (TS27, immunohistochemistry) PMID:32070057
- Adgra3: (TS27, RNA in situ) PMID:34395423
- Mir183: (TS24, RNA in situ) PMID:21360794; (TS27, RNA in situ) PMID:28941704; 3 more
- Shank1 (SH3 and multiple ankyrin repeat domains 1): (TS28, immunohistochemistry) PMID:24460873
- Ntf3: (TS27, immunohistochemistry) PMID:18438927
- Dixdc1: (TS25, RNA in situ) PMID:16378754
- Cachd1: (TS28, RNA in situ) PMID:34388681
- Mir194-2: (TS26, RNA in situ) PMID:28941704
- Chrna1: (TS28, knock-in reporter) PMID:27098031
- Nhlh1: (TS28, knock-in reporter) PMID:17004922; (TS26, knock-in reporter) PMID:17004922
- Lmo7: (TS27, immunohistochemistry) PMID:41972665
- Cacna1d: (TS24, RNA in situ) PMID:19959638
- Ocln: (TS24, immunohistochemistry) PMID:17666436; (TS27, immunohistochemistry) PMID:17666436; 1 more
- Kcna10: (TS28, immunohistochemistry) PMID:22446089
- Ndp (Norrie disease (pseudoglioma) (human)): (TS27, knock-in reporter) PMID:21055480
- Jag1: (TS26, RNA in situ) PMID:15161092; (TS25, RNA in situ) PMID:10473135; 1 more
- Slc18a3: (TS28, immunohistochemistry) PMID:29536590
- Cpd (carboxypeptidase D): (TS27, immunohistochemistry) PMID:41026541; (TS28, immunohistochemistry) PMID:41026541
- Fzd6: (TS26, immunohistochemistry) PMID:16495441; (TS27, immunohistochemistry) PMID:16495441
- Homer2: (TS27, RNA in situ) PMID:32070057; (TS27, immunohistochemistry) PMID:32070057
- Slc17a8: (TS28, immunohistochemistry) PMID:29706463; (TS27, immunohistochemistry) PMID:29706463; 6 more
- Itga6 (integrin alpha 6): (TS28, immunohistochemistry) PMID:11891657
- Otogl (otogelin-like): (TS25, immunohistochemistry) PMID:23122586; (TS25, RNA in situ) PMID:23122586; 4 more
- Bcl11b: (TS26, immunohistochemistry) PMID:36494345
- Tbx2: (TS26, RNA in situ) PMID:36494345; (TS26, immunohistochemistry) PMID:36494345; 1 more
- Sptbn2: (TS24, immunohistochemistry) PMID:41972665; (TS28, immunohistochemistry) PMID:41972665; 4 more
- Bcl2 (B cell leukemia/lymphoma 2): (TS28, RNA in situ) PMID:8836552; (TS27, RNA in situ) PMID:8836552; 2 more
- Sall3: (TS28, RNA in situ) PMID:8798152
- Espn (espin): (TS28, immunohistochemistry) PMID:28346477
- Gap43: (TS27, immunohistochemistry) PMID:29536590
- Lgr6: (TS26, knock-in reporter) PMID:26029045
- Cdkn1a (cyclin dependent kinase inhibitor 1A): (TS27, RNA in situ) PMID:19854167
- Thbs1: (TS27, RNA in situ) PMID:24460873; (TS28, RNA in situ) PMID:24460873; 1 more
- Triobp: (TS27, immunohistochemistry) PMID:41972665; (TS28, immunohistochemistry) PMID:41972665
- Myo6: (TS24, immunohistochemistry) PMID:23684581; (TS24, immunohistochemistry) PMID:16342203; 12 more
- Plxna4: (TS24, RNA in situ) PMID:12591607
- Cdh1: (TS26, immunohistochemistry) PMID:36494345; (TS27, immunohistochemistry); 1 more
- Aldh1a1: (TS26, RNA in situ) PMID:15161092
- Nectin2: (TS27, immunohistochemistry) PMID:21798896; (TS24, immunohistochemistry) PMID:21798896
- Mir182: (TS25, RNA in situ) PMID:19602392; (TS27, RNA in situ) PMID:19602392; 3 more
- Prr15 (proline rich 15): (TS25, RNA in situ) PMID:12768423
- Rara: (TS26, RNA in situ) PMID:12464434; (TS27, immunohistochemistry) PMID:40577120; 1 more
- Ca11: (TS28, RNA in situ) PMID:23233153
- Slc16a2: (TS28, RNA in situ) PMID:21878515; (TS28, immunohistochemistry) PMID:21878515; 3 more
- Cthrc1: (TS26, knock-in reporter) PMID:18606138
- Sobp: (TS27, RNA in situ) PMID:18579736; (TS28, RNA in situ) PMID:18579736
- Pvalb: (TS27, immunohistochemistry) PMID:29706463; (TS27, immunohistochemistry) PMID:19602392; 4 more
- Fgfr1: (TS26, immunohistochemistry) PMID:30061390
- S100a1: (TS25, immunohistochemistry) PMID:16538679
- Pcsk5: (TS26, RNA in situ) PMID:20882679
- Ctnnb1: (TS25, immunohistochemistry) PMID:15078071
- Myo7a: (TS27, immunohistochemistry) PMID:21798896; (TS27, immunohistochemistry) PMID:23122586; 49 more
- Msi1: (TS24, immunohistochemistry) PMID:15076722; (TS28, immunohistochemistry) PMID:15076722; 2 more
- Lfng: (TS27, RNA in situ) PMID:40577120; (TS27, RNA in situ) PMID:9547240
- Ano1: (TS26, RNA in situ) PMID:19059364
- Sptbn4: (TS28, RT-PCR) PMID:18796539
- Sstr5: (TS27, RT-PCR) PMID:25149275; (TS28, RT-PCR) PMID:25149275; 2 more
- Thrb (thyroid hormone receptor beta): (TS26, RNA in situ) PMID:21878515; (TS28, RNA in situ) PMID:21878515; 1 more
- Ctbp2: (TS28, immunohistochemistry) PMID:24460873; (TS28, immunohistochemistry) PMID:27162350; 2 more
- Sox9: (TS25, immunohistochemistry) PMID:19748502
- Fut4: (TS26, immunohistochemistry) PMID:8593669; (TS25, immunohistochemistry) PMID:8593669
- Ush2a: (TS26, immunohistochemistry) PMID:16301217; (TS28, immunohistochemistry) PMID:17567809; 2 more
- Tnc: (TS27, immunohistochemistry) PMID:10102501; (TS28, immunohistochemistry) PMID:10102501; 1 more
- Ncor1: (TS27, immunohistochemistry) PMID:40577120
- Gjb1: (TS26, RNA in situ) PMID:14516671; (TS27, RNA in situ) PMID:14516671; 1 more
- Maob (monoamine oxidase B): (TS25, RNA in situ) PMID:12900932; (TS26, immunohistochemistry) PMID:12900932
- Rfx1: (TS25, immunohistochemistry) PMID:31956913
- Lhx3: (TS26, immunohistochemistry) PMID:22159122; (TS24, knock-in reporter) PMID:29508544; 2 more
- Tubb3 (tubulin, beta 3 class III): (TS28, immunohistochemistry) PMID:18796539; (TS27, immunohistochemistry) PMID:29536590
- Eya1: (TS26, RNA in situ) PMID:22340499; (TS27, knock-in reporter) PMID:18678597; 2 more
- Pcdh1: (TS28, RNA in situ) PMID:18729229
- Gria3: (TS28, immunohistochemistry) PMID:27162350; (TS28, immunohistochemistry) PMID:33015071
- Nherf1: (TS27, immunohistochemistry) PMID:24920589; (TS28, immunohistochemistry) PMID:24920589
- Btd: (TS28, immunohistochemistry) PMID:16107307; (TS27, immunohistochemistry) PMID:16107307
- Septin5: (TS28, immunohistochemistry) PMID:22575789
- Dll3: (TS27, RNA in situ) PMID:17823936
- Mycl: (TS27, RNA in situ) PMID:21448975
- Mir194-1 (microRNA 194-1): (TS26, RNA in situ) PMID:28941704
- Sstr3: (TS28, western) PMID:25149275; (TS28, immunohistochemistry) PMID:25149275; 2 more
- Srrm4: (TS28, RNA in situ) PMID:23055939
- Adcy6: (TS28, immunohistochemistry) PMID:17567809; (TS27, immunohistochemistry) PMID:17567809; 1 more
- Ptx3: (TS27, immunohistochemistry) PMID:24470395
- Tmprss3: (TS26, RNA in situ) PMID:37663645; (TS27, RNA in situ) PMID:37663645; 2 more
- Gsk3b: (TS27, immunohistochemistry) PMID:31185200; (TS26, immunohistochemistry) PMID:31185200
- Heyl: (TS27, RNA in situ) PMID:18291358
- Nherf2: (TS27, immunohistochemistry) PMID:24920589; (TS28, immunohistochemistry) PMID:24920589
- Pou4f3: (TS27, RNA in situ) PMID:9547240; (TS27, RNA in situ) PMID:15652707; 1 more
- Sptbn5 (spectrin beta, non-erythrocytic 5): (TS26, immunohistochemistry) PMID:18796539; (TS28, RT-PCR) PMID:18796539; 2 more
- Gnai3: (TS27, immunohistochemistry) PMID:41972665; (TS27, immunohistochemistry) PMID:28346477; 1 more
- Jag2: (TS26, RNA in situ) PMID:10080181
- Vezt: (TS28, immunohistochemistry) PMID:17567809
- Ror2: (TS26, RNA in situ) PMID:18606138
- Pax2: (TS26, immunohistochemistry) PMID:30410537; (TS24, immunohistochemistry) PMID:30410537; 2 more
- Rfx3: (TS24, immunohistochemistry) PMID:31956913
- Slc44a2: (TS25, immunohistochemistry) PMID:21986210; (TS28, immunohistochemistry) PMID:21986210; 1 more
- Sptan1: (TS28, RT-PCR) PMID:18796539; (TS26, immunohistochemistry) PMID:18796539; 2 more
- Cfap126: (TS27, knock-in reporter) PMID:22153975
- Mir376a: (TS27, RNA in situ) PMID:23136997
- Shroom2: (TS24, immunohistochemistry) PMID:17666436; (TS28, immunohistochemistry) PMID:17666436; 1 more
- Gfi1: (TS27, immunohistochemistry) PMID:18652815; (TS26, immunohistochemistry) PMID:12441305; 1 more
- Ppib: (TS28, RNA in situ) PMID:37663645
- Bmp2: (TS24, RNA in situ) PMID:20063299
- Nr2f1: (TS28, immunohistochemistry) PMID:15907456; (TS27, immunohistochemistry) PMID:15907456
- Rac1: (TS25, immunohistochemistry) PMID:21752934
- Msrb3: (TS28, immunohistochemistry) PMID:24191262
- Sox10: (TS24, immunohistochemistry) PMID:23684581; (TS28, RNA in situ) PMID:11113541; 6 more
- Calb1: (TS27, immunohistochemistry) PMID:35975307; (TS24, immunohistochemistry) PMID:35975307; 3 more
- Ca14: (TS28, RNA in situ) PMID:23233153
- Gab1: (TS28, knock-in reporter) PMID:29408807; (TS27, knock-in reporter) PMID:29408807
- Slc16a10: (TS28, RNA in situ) PMID:21878515
- Vangl2: (TS24, immunohistochemistry) PMID:16962386; (TS28, immunohistochemistry) PMID:28346477
- Bcl2l1: (TS28, RNA in situ) PMID:8836552; (TS27, RNA in situ) PMID:8836552
- Alms1: (TS27, immunohistochemistry) PMID:28346477; (TS27, immunohistochemistry) PMID:26035863
- Snx9: (TS27, immunohistochemistry) PMID:41972665
- Mirc35hg: (TS28, knock-in reporter) PMID:23341629
- Kncn: (TS28, immunohistochemistry) PMID:15855039; (TS27, immunohistochemistry) PMID:15855039

Identifier: EMAPA:19061
Synonyms: spiral organ of Corti
Parent terms: part of cochlea
Child terms with annotated genes: tunnel of Corti (1)
